Organism: Homo sapiens
Source: DisGeNET, curated associations
Class: Neoplastic Process

Associated genes (6):
- CDKN2A (cyclin dependent kinase inhibitor 2A): score 0.30; UNIPROT; 0 papers
- ELF3 (E74 like ETS transcription factor 3): score 0.30; CTD; 1 papers
- ERBB2 (erb-b2 receptor tyrosine kinase 2): score 0.30; CGI; 0 papers
- IDH1 (isocitrate dehydrogenase (NADP(+)) 1): score 0.30; CGI; 0 papers
- IDH2 (isocitrate dehydrogenase (NADP(+)) 2): score 0.30; CGI; 0 papers
- PRKACB (protein kinase cAMP-activated catalytic subunit beta): score 0.30; CTD; 1 papers

Disease: Biliary Tract Neoplasm
UMLS: C0005426
